Organism: Arabidopsis thaliana
Source: Gene Ontology annotations
Aspect: molecular function
Evidence codes: IDA direct assay

Genes annotated directly (1):
- KAPP (kinase associated protein phosphatase): enables, IDA PMID:15592873

GO term: [pyruvate kinase]-phosphatase activity
Catalysis of the reaction: [pyruvate kinase] phosphate + H2O = [pyruvate kinase] + phosphate.
Identifier: GO:0050408
Parent terms: is a phosphoprotein phosphatase activity
